microRNA set: regulation of endopeptidase activity
Species: Mus musculus
Database: miEAA, miRPathDB GO Biological process mature

microRNAs (7):
mmu-miR-125b-2-3p, mmu-miR-1905, mmu-miR-1936, mmu-miR-1948-3p, mmu-miR-34b-3p, mmu-miR-501-5p, mmu-miR-654-5p
